GO term: integrin alphaM-beta2 complex
Species: Mus musculus
Database: Gene Ontology annotations
Description: An integrin complex that comprises one alphaM subunit and one beta2 subunit.
Identifier: GO:0034688
Synonyms: alphaM-beta2 integrin complex
Parent terms: is a integrin complex
Aspect: cellular component
Evidence codes: IBA biological aspect of ancestor; IEA electronic annotation; IMP mutant phenotype; ISO sequence orthology

Genes annotated directly (3):
- Itgb2 (integrin beta 2): part of, IMP PMID:20199584; IEA; ISO
- Itgam (integrin alpha M): part of, IMP PMID:20199584; IBA; ISO
- Itgb2l (integrin beta 2-like): part of, ISO
